Organism: Homo sapiens
Source: GeneSigDB
Tissue: Prostate
Study organism: Human
Platform: affy_U133A
Source paper: PMID 16203770, TableS11

Genes (239):
NRBF2, LMO2, FNDC3A, SNORD34, SNORA64, PDLIM5, HOPX, RNF167, COPS6, REPS2, TUG1, RPL13A, STAT5B, ST3GAL6, ZPR1, RPS6, RHOT1, TMEM258, KLHDC4, SLIRP, GADD45B, ARHGEF3, CXCR6, GFPT1, WASHC4,
NANS, PSMD6, MCL1, A2M, KLK3, ANKRD49, CCR9, PARP2, TRAF5, ZNF7, ABCG2, RPL19, FN1, BAIAP2, PRPF19, SGSH, MAT2A, BCKDK, PTK2, JUNB, ANGEL1, TMED9, TMEM161A, EIF4E2, MIF,
DBI, ZCCHC8, SHC2, PDXK, SNORD68, HGD, FAM53C, PARM1, AGGF1, SRSF7, MFF, RABGAP1L, RPS9, CDH11, RPL34, TTC3, RESF1, RPL36, DMTF1, CYREN, XPO1, NDEL1, DST, SDC2, CD84,
TRAPPC13, KPNB1, RPLP1, NEMF, HNRNPA0, TOMM7, BTG2, RPS4X, GADD45G, RPS18, MBIP, R3HDM4, LRCH3, COL15A1, RPL35A, ZCCHC2, COX7C, GMPR, TRMT61B, RPS20, CCN3, ELP1, SNORD35A, ATP5MJ, RPL13,
KLK2, PAF1, SPCS3, POLR2F, LAMA4, ICE1, ASPN, GNE, MTO1, RP3-522P13.2, HDDC2, IRGQ, ZNF593, ENTREP1, PHB2, IP6K1, TRAK2, TOPBP1, TACSTD2, TBC1D31, ZSCAN32, UBE3A, ATP5MG, DESI2, VWF,
RAB27A, SDHC, AC007182.1, JUND, AP2A2, PLAG1, VCAN, TEK, B4GALT3, LHFPL6, MVK, CENPU, COX8A, GCFC2, LTBP2, FRAT2, TTC38, PRP4K, BLZF1, RPS24, EIF3B, HAUS3, TMEM268, RECQL, LPAR2,
SF3B1, DZIP1, CIAPIN1, KRT18, FBXO3, GEMIN4, ADORA2A, HERPUD1, SSB, SNORA3A, SENP6, TASOR, ZC3H10, RPS14, PECAM1, TUFT1, LUC7L3, NOL8, HNRNPH3, CANT1, ECM2, RPLP2, NMT2, SNORD83B, BIN3,
ATP6V0B, COL5A2, CPT2, SLC15A2, NACC2, GABARAPL3, PPARD, YRDC, RPL27A, DBP, MRPL57, GTF3C3, IL6, EMC8, NBEAL1, RPS29, MRPL20, TMEM14B, SEM1, ICAM3, TBC1D22A, CXADR, RETREG3, GREB1, PRKAR2B,
RPS10, NDUFA13, DNMBP, AL603926.1, TLCD3A, NDUFA3, PARD6A, CMC2, HINT1, TM7SF2, SSBP1, SOD2, SLC37A4, ADGRF5, FBXO11, SEC61G, RPS16, LRP3, SPARC, THBS1, AKR7A2, ID2, SLC46A3, STK3, USPL1,
RPS21, IPO5, SRSF11, SPECC1L, FAAP100, PTMA, JAK1, MTERF3, PLCG2, SNORA69, SPDEF, ZFP36, LAMB1, ZNF83

Signature: Prostate_Best05_256genes
Supplementary Table S1 - Unabridged List of Genes Differentially Expressed Between AD and AI Prostate Cancer
